GO term: actomyosin contractile ring assembly actin filament bundle convergence
Species: Schizosaccharomyces pombe
Database: Gene Ontology annotations
Description: A process of actin filament bundle distribution that occurs in the context of assembling an actomyosin contractile ring during cytokinesis, and that results in the compaction of actin filaments into a tight ring.
Identifier: GO:0071520
Synonyms: actin filament bundle convergence involved in cytokinetic actomyosin contractile ring assembly
Parent terms: is a actin filament bundle convergence; is a actomyosin contractile ring assembly actin filament organization
Aspect: biological process
Evidence codes: IMP mutant phenotype

Genes annotated directly (5):
- ain1 (alpha-actinin): involved in, IMP PMID:27075176
- myo51 (myosin type V): involved in, IMP PMID:24798735
- rng2 (IQ motif containing GTPase activating protein): involved in, IMP PMID:19713940
- rng8 (protein Rng8): involved in, IMP PMID:24798735
- rng9 (protein Rng9): involved in, IMP PMID:24798735
